GO term: CTPase activity
Species: Caenorhabditis elegans
Database: Gene Ontology annotations
Description: Catalysis of the reaction: CTP + H2O = CDP + H+ + phosphate. May or may not be coupled to another reaction.
Identifier: GO:0043273
Synonyms: cytidine triphosphatase activity
Parent terms: is a ribonucleoside triphosphate phosphatase activity
Aspect: molecular function
Evidence codes: IDA direct assay

Genes annotated directly (1):
- ntp-1 (Nucleoside-triphosphatase ntp-1): enables, IDA PMID:15102851
